Bartter disease type 4A
Xenopus tropicalis, Alliance of Genome Resources disease annotations

A Bartter disease that has material basis in homozygous or compound heterozygous mutation in the BSND gene on chromosome 1p32.

Identifier: DOID:0110145
Synonyms: BARTS4A; Bartter syndrome type 4A; BARTTER SYNDROME, TYPE 4A, NEONATAL, WITH SENSORINEURAL DEAFNESS; BSND; BSND-RELATED CONDITION
Parent terms: is a sensorineural hearing loss; is a Bartter disease
Evidence codes: IEA electronic annotation

Associated genes (1):
- bsnd (barttin CLCNK-type chloride channel accessory beta subunit): implicated via orthology, IEA based on BSND (Hsa), Bsnd (Mmu)
